Organism: Homo sapiens
Source: Enrichr library Rummagene transcription factors
Set type: gene sets mined from supplementary tables of open-access papers
Resource: https://rummagene.com/

Genes (187):
ARX, ATF2, ATF3, ATF4, ATF5, ATF6, BARHL2, BCL6, BMAL1, BRF1, CDC5L, CEBPB, CEBPG, CENPB, CLOCK, CNOT3, CREB1, CREB3, CTCF, CTNNB1, CUX1, DBP, DEAF1, DLX1, DMRT3,
E2F1, E2F3, E2F4, E2F7, E4F1, EGR1, ELF1, ELF2, ELK1, EMX2, EOMES, EP300, ESRRA, ETV1, ETV2, ETV4, FOXG1, FOXJ1, FOXJ2, FOXJ3, FOXK1, FOXO4, FOXP1, GABPB1, GBX2,
GLI2, GLIS3, GMEB2, GTF2IRD1, GZF1, HES1, HES5, HEY1, HIF1A, HINFP, HMGA2, HOMEZ, HSF1, HSF2, INSM1, IRF2, IRF3, IRF7, IRF9, JDP2, JUN, KLF13, KLF3, LEF1, LHX2,
LHX9, LMO2, MAF, MAFF, MAX, MAZ, MECOM, MECP2, MEF2A, MEIS1, MEIS2, MNT, MYBL2, MZF1, NEUROD1, NEUROG2, NFATC1, NFE2L1, NFIA, NFKB2, NFYA, NFYC, NHLH1, NR1H2, NR1H3,
NR2C2, NR2F1, NR2F6, NR4A1, NR4A2, NRF1, OLIG1, OTX2, PATZ1, PAX3, PAX6, PAX7, PBX1, PEBP1, POU2F2, POU3F2, POU3F3, POU3F4, POU6F1, PRDM4, PRRX1, RARA, RBPJ, RELA, REST,
RFX1, RFX4, RORA, RREB1, RXRA, SATB1, SCRT2, SF1, SIX3, SMAD3, SMAD4, SOX2, SOX21, SOX4, SOX5, SOX9, SP1, SP8, SREBF1, SREBF2, SRF, STAT1, STAT3, STAT5B, TBR1,
TCF12, TCF3, TCF4, TCF7L1, TEAD1, TEAD2, TEF, TERF1, TFAP2C, TFAP4, TFCP2, TGIF1, THRA, TP53, TRIM26, USF1, VAX1, VBP1, XBP1, YY1, ZBTB33, ZBTB7A, ZEB1, ZIC3, ZNF143,
ZNF148, ZNF219, ZNF23, ZNF263, ZNF282, ZNF410, ZNF423, ZNF524, ZNF628, ZNF652, ZNF740, ZNF784

Gene list: PMC4336237-NIHMS637127-supplement-supp table3.xlsx-TERA Combined Exp KD filtered-MRG Gene AR
Study: PMC4336237
